# sperm head plasma membrane

Organism: Bos taurus
Source: Gene Ontology annotations
Aspect: cellular component
Evidence codes: IBA biological aspect of ancestor; IEA electronic annotation

The plasma membrane that is part of the head section of a sperm cell.

Genes annotated directly (1):
- RHO (rhodopsin): located in, IEA

Genes annotated directly: is active in, IBA (9):
G5E6C5, LOC112445787, A0A3Q1LHS9, LOC112442048, LOC101910148, LOC112447767, G5E622, LOC112442047, A0A3Q1LPJ9

Identifier: GO:1990913
Parent terms: is a plasma membrane region; part of sperm head; part of sperm plasma membrane
